# negative regulation of complement activation, alternative pathway

Organism: Gallus gallus
Source: Gene Ontology annotations
Aspect: biological process
Evidence codes: IBA biological aspect of ancestor

Any process that stops, prevents, or reduces the frequency, rate or extent of complement activation by the alternative pathway.

Genes annotated directly (1):
- A0A8V0YZH6: involved in, IBA

Identifier: GO:0045957
Synonyms: down regulation of complement activation, alternative pathway; down-regulation of complement activation, alternative pathway; downregulation of complement activation, alternative pathway; negative regulation of complement cascade, alternative pathway
Parent terms: is a regulation of complement activation, alternative pathway; is a negative regulation of innate immune response; is a negative regulation of complement activation
Regulates: negatively regulates complement activation, alternative pathway
